Organism: Homo sapiens
Source: Probes & Drugs

Targets (5):
- CDK4 (cyclin dependent kinase 4): biochemical pActivity 8.0
- CDK1 (cyclin dependent kinase 1): biochemical pActivity 5.22
- CDK2 (cyclin dependent kinase 2): biochemical pActivity 6.06
- CCNB1 (cyclin B1): biochemical pActivity 5.22
- CCND1 (cyclin D1): biochemical pActivity 8.0

Compound: PD084848
